Organism: Macaca mulatta
Source: Gene Ontology annotations
Aspect: biological process
Evidence codes: IEA electronic annotation

Genes annotated directly (2):
- TCAF1 (TRPM8 channel associated factor 1): involved in, IEA
- TCAF2 (TRPM8 channel associated factor 2): involved in, IEA

GO term: regulation of monoatomic anion transmembrane transport
Any process that modulates the frequency, rate or extent of anion transmembrane transport.
Identifier: GO:1903959
Parent terms: is a regulation of monoatomic ion transmembrane transport; is a regulation of monoatomic anion transport
Regulates: regulates monoatomic anion transmembrane transport
